Set: GOBP_NEGATIVE_REGULATION_OF_MITOCHONDRIAL_FUSION
Species: Mus musculus
Database: MSigDB 2026.2.Mm, GO biological process
Description: negative regulation of mitochondrial fusion
Exact source: GO:0010637

Members (11):
- Tfrc (transferrin receptor)
- E130311K13Rik
- Huwe1 (HECT, UBA and WWE domain containing 1)
- Mul1 (mitochondrial ubiquitin ligase activator of NFKB 1)
- Mtfp1 (mitochondrial fission process 1)
- Prkn (parkin RBR E3 ubiquitin protein ligase)
- Adck1 (aarF domain containing kinase 1)
- Oma1 (OMA1 zinc metallopeptidase)
- Bnip3 (BCL2/adenovirus E1B interacting protein 3)
- Vat1 (vesicle amine transport 1)
- Dnm1l (dynamin 1-like)
